# cellular response to BMP stimulus (GO:0071773)

Organism: Rattus norvegicus
Source: miEAA, GO Annotations indirect mature

microRNAs (10):
rno-miR-130a-3p, rno-miR-290, rno-miR-30a-5p, rno-miR-30b-5p, rno-miR-30c-5p, rno-miR-30e-5p, rno-miR-382-5p, rno-miR-494-3p, rno-miR-503-5p, rno-miR-99a-5p
